# positive regulation of the force of heart contraction

Organism: Homo sapiens
Source: Gene Ontology annotations
Aspect: biological process
Evidence codes: IEA electronic annotation; IMP mutant phenotype; ISS sequence or structural similarity

Any process that increases the force of heart muscle contraction.

Genes annotated directly (5):
- MYL2 (myosin light chain 2): involved in, ISS; IEA
- SLC9A1 (solute carrier family 9 member A1): involved in, IMP PMID:15105296
- NOS1 (nitric oxide synthase 1): involved in, ISS; IEA
- RYR2 (ryanodine receptor 2): involved in, IMP PMID:15105296
- SLC8A1 (solute carrier family 8 member A1): involved in, IMP PMID:15105296

Identifier: GO:0098735
Parent terms: is a regulation of the force of heart contraction
